flexion contracture
Homo sapiens, Harmonizome dataset HPO Gene-Disease Associations

A flexion contracture is a bent (flexed) joint that cannot be straightened actively or passively. It is thus a chronic loss of joint motion due to structural changes in muscle, tendons, ligaments, or skin that prevents normal movement of joints. (Human Phenotype Ontology, HP_0001371)

Link: http://compbio.charite.de/hpoweb/showterm?id=HP:0001371
Set type: phenotype
Association: gene-phenotype associations by mapping disease genes to disease phenotypes
Measurement: association by data aggregation

Genes (358):
ABCC8, ABCD3, ABHD12, ACADS, ACTA1, ACTG2, ADAMTSL2, AIMP1, ALG1, ALG13, ALG3, ALS2, ALX3, AMER1, ANTXR2, AP1S2, AP4E1, AP4S1, AR, ARID1B, ARX, ASXL1, ATR, ATRX, B3GALT6,
B3GAT3, B4GALT7, BAG3, BANF1, BAZ1B, BCOR, BCR, BICD2, BIN1, BMP4, BPNT2, C19orf12, CANT1, CAPN3, CASR, CAV1, CAVIN1, CCBE1, CCN2, CCN6, CCR6, CDC6, CDH3, CDT1, CHAT,
CHMP1A, CHRNA1, CHRNB1, CHRND, CHRNE, CHRNG, CHST14, CHST3, CLCF1, CLIC2, CLIP2, CNTN1, COL11A1, COL11A2, COL12A1, COL17A1, COL2A1, COL3A1, COL6A1, COL6A2, COL6A3, COL7A1, CPT2, CREBBP, CRKL,
CRLF1, CRYAB, CTDP1, DAG1, DDR2, DES, DHCR24, DHODH, DLL3, DMD, DNM2, DOK7, DPAGT1, DPM1, DPM2, DRD5, DST, DYM, ECE1, ECEL1, EFNB1, ELN, ELOVL4, EMD, EMG1,
ERBB3, ERCC1, ERCC2, ERCC3, ERCC4, ERCC5, ERCC6, ESCO2, EXOSC3, EZH2, FAM20C, FAT4, FBN1, FBN2, FERMT1, FGD1, FGFR2, FGFR3, FHL1, FIG4, FKBP10, FKRP, FKTN, FLNA, FLVCR1,
FLVCR2, FUCA1, GABRD, GAD1, GATA3, GBA1, GBE1, GCK, GDAP1, GDF5, GJA1, GJB1, GJB2, GLE1, GLI3, GLUL, GMPPB, GNA11, GNPAT, GNS, GPC3, GPC4, GSC, GTF2H5, GTF2I,
GTF2IRD1, GUSB, HBA1, HBA2, HES7, HLA-DRB1, HOXD13, HRAS, HSPD1, HSPG2, IBA57, IDS, IDUA, IGHMBP2, IKBKG, INS, IRF5, ITCH, ITGA6, ITGB4, KAT6B, KCNAB2, KCNJ11, KDM5C, KIAA0319L,
KIF5C, KLHL41, KRT1, L1CAM, LAMA2, LAMA3, LAMB3, LAMC2, LARGE1, LEMD3, LFNG, LIAS, LIFR, LIMK1, LMBR1, LMNA, LPIN2, MAFB, MAGEL2, MAPK1, MBTPS2, MED12, MEGF10, MEGF8, MESP2,
MLH1, MMP2, MSH2, MSH6, MT-CO1, MT-CO2, MT-CO3, MT-ND1, MT-ND4, MT-ND5, MT-ND6, MT-TF, MT-TH, MT-TL1, MT-TQ, MT-TS1, MT-TS2, MT-TW, MTM1, MUSK, MYBPC1, MYH3, MYH8, MYOT, NAA10,
NDE1, NEB, NIPBL, NLRP3, NOD2, NOG, NSD1, NSDHL, NSUN2, NT5C2, OCRL, ORC1, ORC4, ORC6, PAX3, PCNA, PEX5, PEX7, PHF6, PHGDH, PHYH, PIEZO2, PIGA, PIGL, PIK3R2,
PIP5K1C, PITX1, PLEC, PLEKHG5, PLOD2, PLOD3, PLP1, PMM2, PMS2, POLD1, POMK, POMT1, POMT2, POR, PORCN, PPT1, PQBP1, PRDM16, PRG4, PSAT1, PSMB8, PTDSS1, PTH1R, PYCR1, RAB18,
RAB23, RAB3GAP2, RAPSN, RBM28, RFC2, RNU4ATAC, ROR2, RUNX2, RYR1, SALL1, SATB2, SCARF2, SCN4A, SDHA, SDHAF1, SELENON, SEPSECS, SETBP1, SGCA, SGCG, SH3PXD2B, SHH, SIL1, SKI, SLC12A6,
SLC16A2, SLC25A19, SLC26A2, SLC29A3, SLC2A10, SLC35A3, SLC39A13, SLC9A6, SMAD3, SMAD4, SMOC1, SOX10, SPART, SPEG, SRCAP, SRD5A3, STAC3, TBC1D20, TBL2, TBX15, TBX2, TBX3, TBX4, TCTN3, TFAP2A,
TGFBR1, TGFBR2, TGM1, TMEM70, TNNI2, TNNT1, TNNT3, TNPO3, TP63, TPM2, TPM3, TRPS1, TRPV3, TRPV4, TSEN54, TUBB3, UBA1, UPF3B, UROS, VIPAS39, VPS33B, VPS53, VRK1, VTI1A, WNT5A,
WNT7A, XYLT1, ZBTB20, ZC4H2, ZDHHC9, ZMPSTE24, ZNF335, ZNF592
